# meiotic nuclear division

Organism: Mus musculus
Source: Gene Ontology annotations
Aspect: biological process
Evidence codes: IMP mutant phenotype

One of the two nuclear divisions that occur as part of the meiotic cell cycle.

Genes annotated directly (1):
- Rab24 (RAB24, member RAS oncogene family): involved in, IMP PMID:31496367

Further genes annotated to more specific terms (197):
1700028K03Rik, 4930447C04Rik, Actr2, Actr3, Ago4, Ankle1, Ankrd31, Arhgap33os, Asb7, Aspm, Asz1, Atm, Aurka, Bag6, Bend2, Birc5, Brca2, Brdt, Brip1, Brme1, Btbd18, Catsperz, Ccnb1ip1, Ccnb2, Ccne1,
Ccne2, Cdc25b, Cenpe, Cenps, Cenpv, Cenpx, Cep63, Chtf18, Cks2, Cntd1, Cpeb1, Cyp26b1, Dazl, Dcaf13, Ddb1, Ddx4, Dmc1, Dmrtc2, Dnmt3c, Dnmt3l, Ehmt2, Eme1, Eme2, Ercc4, Ereg,
Espl1, Fanca, Fancd2, Fancm, Fbxo47, Fbxo5, Fignl1, Firrm, Fmn2, Foxj2, Foxj3, Gcna, Golga2, Gsk3b, Haspin, Hfm1, Hormad1, Hormad2, Hsf1, Hsf2bp, Hsf5, Hspa2, Iho1, Incenp, Ing2,
Kash5, Kctd19, Kif18a, Knl1, M1ap, Mael, Majin, Marf1, Mastl, Mcmdc2, Mei1, Mei4, Meikin, Meiob, Meioc, Mlh1, Mlh3, Mnd1, Morc2b, Mov10l1, Mre11a, Msh4, Msh5, Mus81, Mybl1,
Ncapd3, Ncaph, Ncaph2, Ndc1, Ndc80, Nuf2, Orc4, Plk1, Pnma5, Ppp2r1a, Prdm9, Psmc3ip, Psmd13, Pten, Pttg1, Rad21l, Rad51, Rad51c, Rad51d, Rad54b, Rad54l, Rbm46, Rec8, Rmi1, Rnf212,
Rnf212b, Rpl10l, Rspo1, Septin1, Sgo1, Sgo2a, Sgo2b, Shcbp1l, Shoc1, Siah1a, Sirt7, Ska1, Ska2, Ska3, Skp1, Slc25a31, Slc2a8, Slx4, Smc2, Smc4, Spata22, Spdya, Spidr, Spin1, Spire1,
Spire2, Spo11, Stag3, Sun1, Suv39h2, Swsap1, Syce1, Syce1l, Syce2, Syce3, Sycp1, Sycp2, Sycp3, Syde1, Tdrd12, Tdrd9, Tdrkh, Terb1, Terb2, Terf1, Tesmin, Tex11, Tex12, Tex14, Tex15,
Tex19.1, Tex19.2, Top2a, Top2b, Top6bl, Topbp1, Trim75, Trip13, Ttk, Ubb, Ube2b, Ubr2, Uchl3, Wapl, Washc1, Washc5, Wee2, Zcwpw1, Zfp541, Zscan21, Zswim7, Zwint

Identifier: GO:0140013
Synonyms: meiosis
Parent terms: is a nuclear division; is a meiotic cell cycle process
Child terms with annotated genes: meiosis I (143); meiosis II (2); male meiotic nuclear division (64); female meiotic nuclear division (51); meiotic chromosome segregation (113); meiotic spindle midzone assembly (2)
